Organism: Mus musculus
Source: Mouse Genome Informatics, Mammalian Phenotype annotations of single-gene genotypes

Genes whose perturbation gives this phenotype (1):
- Cd46 (CD46 antigen, complement regulatory protein): Cd46<tm1Atk>/Cd46<tm1Atk> PMID:25019227

Phenotype: increased susceptibility to induced choroid neovascularization
increased rate or amount of new growth of new, abnormal blood vessels that originate in the choroid through a break in the Bruch membrane into the sub-retinal pigment epithelium or subretinal space and may result in visual loss as a result of chemical or mechanical manipulation (e.g. laser-induced trauma)
Identifier: MP:0011557
Synonyms: decreased resistance to induced choroidal neovascularization
Parent terms: is a choroidal neovascularization
